Organism: Homo sapiens
Source: Harmonizome dataset GO Biological Process Annotations 2025
Set type: biological process
Association: gene-biological process associations from curated gene annotations
Measurement: association by literature curation

Genes (18):
BOP1, BRIX1, DDX28, DHX30, EIF6, FASTKD2, MDN1, MIURF, MRM2, MTG1, MTG2, NOP2, NOP53, RCC1L, RPL10L, RPL11, RPL5, RRS1

Gene list: ribosomal large subunit assembly
The aggregation, arrangement and bonding together of constituent RNAs and proteins to form the large ribosomal subunit. (Gene Ontology, GO_0000027)
Link: http://amigo.geneontology.org/amigo/term/GO:0000027
